Aortic Valve Insufficiency
Homo sapiens, DisGeNET, curated associations

UMLS: C0003504
Class: Disease or Syndrome

Associated genes (11):
- CCN2 (cellular communication network factor 2): score 0.50; CTD; 1 papers
- LOX (lysyl oxidase): score 0.40; CTD; 1 papers
- TGFB2 (transforming growth factor beta 2): score 0.40; CTD; 1 papers
- NPPB (natriuretic peptide B): score 0.33; CTD; 1 papers
- FN1 (fibronectin 1): score 0.31; CTD; 1 papers
- NPPA (natriuretic peptide A): score 0.31; CTD; 1 papers
- COL1A1 (collagen type I alpha 1 chain): score 0.30; CTD; 1 papers
- COL3A1 (collagen type III alpha 1 chain): score 0.30; CTD; 1 papers
- TGFB1 (transforming growth factor beta 1): score 0.30; CTD; 1 papers
- TIMP1 (TIMP metallopeptidase inhibitor 1): score 0.30; CTD; 1 papers
- FSTL1 (follistatin like 1): score 0.30; CTD; 1 papers
